Regulator: mmu-miR-150-3p
Species: Mus musculus
Database: RegNetwork

Targets (31):
Notch3, Pnn, Gphn, Sumo1, Calm2, Crh, BC024479, Phox2b, Depdc5, Npnt, Tmem150a, Prkra, Relch, Uncx, Gpr137, Mink1, Ezh2, Zbtb4, Hoxc13, Ptk2, Dyrk1b, Tlk2, Mecom, Elavl4, Arhgap24,
Copb1, Crebrf, Tmem179b, Enpp2, Jakmip1, Itm2c
